Gene list: DMS 454
Species: Homo sapiens
Database: Harmonizome dataset Klijn et al., Nat. Biotechnol., 2015 Cell Line Gene Expression Profiles
Description: disease: carcinoma, small cell (Cell Line Ontology, CLO_0002798)
Set type: cell line
Association: gene-cell line associations by differential expression of gene across cell lines
Measurement: gene expression by RNA-seq

High expression (1481):
LINC00847 SYT2 FAM50A FUNDC2 RNF224 SLC34A3 TMC2 RDH12 FAM3A CDK5RAP1 ATP6AP1 PUSL1 CHRD PNPLA7 WDSUB1 LINC00667 NADK TOLLIP IDH3G ANO9 ACAP3 BAZ2B BACE1-AS MECP2 TMEM230
BACE1 SDCBP2-AS1 INTS11 TAFAZZIN TIMM17B LOC145837 FMR1 DNAJC3-DT NRSN2 UBR3 DDRGK1 BTBD3 LOC148413 GNB1 HACD3 LDLRAD1 MKKS SIDT2 PLCG2 UPF1 SLC35E2A MTMR1 ZSCAN2 CYB5R5 DLL4
ZRANB1 SLC25A25-AS1 DAGLA HIP1R NEU1 TMEM80 NAALADL1 SNX30 ATP6V1A STK35 MCF2L LINC00526 CACFD1 CCNL2 DSP DNAJC5 ABHD2 ZSWIM5 CEP126 BCAP31 JAM3 RAB17 PEMT TIRAP TPD52
SYNJ2BP RIMKLA PTPRA CDK11A AMACR BRCC3 C1QTNF3-AMACR COQ10A SLC39A5 VWA5B2 GRIN2C DDC SLC35E2B SRXN1 TRIM68 UCK1 MPP1 PDXDC1 ANKEF1 VBP1 SMC3 MTSS1 MARVELD2 PHF8 CCDC120
PET117 LOC100130027 IRAK1 ADI1 ID2-AS1 ZMIZ2 ATXN7L3B TMEM38B CMIP EMC10 HSD17B14 SLC10A5 SLCO3A1 ZNF664 MOB2 ZMYND12 DEAF1 UBE3B RER1 TASP1 AURKAIP1 SCN8A AVIL ZNF396 CENPB
PANK4 SCRN3 ARHGEF16 F8 LOC100652768 BLCAP GCA USP27X-DT ONECUT2 BPHL BORCS7 CMC4 ATP6V0B TMEM187 ATP6V0A1 BICDL1 H2AZ2 TMEM106C HTATSF1P2 DENND11 TPP1 DKC1 CDK11B EFCAB13 SDF4
ATAD3A UBN2 TXNRD1 SBF2 RADX NAAA TMPRSS6 GDI1 SIGIRR WASL MTERF2 MIB2 PEX10 MTCP1 CD99L2 MRTFB PLXNA2 LZTS3 NUDT14 IFT140 SSR4 SLX4IP UBE2J2 ATAD3C SYT7
SMUG1 MBLAC1 LOC100130547 GIPR CNKSR3 UBL4A PQBP1 VPS16 SEC11C CRTC1 ESF1 SEC23B CDS2 EMD APPL2 AACS SCNN1A SAP25 TTC39C ARHGEF10L CUTALP SLC9A3-OT1 ZNF517 RHBDD2 LOC171391
CDC25B CLU VIL1 NSFL1C TERT KLHDC2 RAP1GAP2 TBC1D20 FAAH NDUFA8 NAA10 RASA4 BIK ZNF254 PHOSPHO2 SEPHS2 DVL1 PKD1L3 MAGIX FLJ37035 C18orf32 RASA4B ASB8 LNX1 IFI30
NPTN ZNF233 ZCCHC3 FOXJ3 MEGF9 ABCB6 ATP13A3 HTATIP2 BMP8A MAP7D2 TBR1 LPIN2 LINC01431 BCL9 MSRB1 SLC25A34 MMP11 RERE SZT2 CATSPER2 PGPEP1 SSU72 CPPED1 MICAL2 FLVCR1
CACNA1H USP37 SLC9A3 ZNF24 SCG2 VEGFB AFG3L2 MAST2 KLHL41 TAMALIN PLCB1 PSMF1 DPM2 DIPK1B MAFG TUBB1 SOAT2 SPPL3 MAVS ZNF407-AS1 NDUFAF5 SERGEF LOC286437 CELF3 STIM1
GRIK1 RLIG1 VTN VAV2 LRRC27 RAPGEF4 ARL6IP1 CLN3 LOC643072 TPPP SLC18A2 EEF1AKMT2 ABHD3 FAM222A ANKRD65 THAP8 AGO1 RALGPS1 SLC19A2 SLC12A7 TOM1 FMR1-AS1 MRPL20 TMED4 LOC642236
STXBP5L PANX2 ZC3HAV1 ATRN SERPINF2 ABCA5 ABHD15 CEP44 IL13RA1 DMPK SH2B1 NSF ESPN AP5S1 ZNF343 LINC01128 SC5D FASTKD1 IDH2 UNC13B SLC23A2 LOC283038 SLC29A1 KLHL42 LCA5L
MTX2 CHM GUSBP15 MMAB PTPN3 WDTC1 RAB3B CPD APOM GCH1 CBFA2T2 DCTN5 LRRC28 FBXO15 GEMIN8P4 ACE PRKAB2 GRAMD2A ZC3H7A ACVR2A PSMB2 DENND4A LHPP WDR97 IDH3B
MLXIP FBXO8 MARCHF9 OS9 ATP2A3 DNAJC14 COLEC11 ALG10B DNAJC12 ZFP62 AGO4 TBC1D25 ZNF14 STK40 PTPRN KLB ZNF397 ZBED8 MARVELD3 COQ7 MMUT LOC100507554 SEMA6A ARHGEF7 SPIRE2
OAT EEIG1 ATG4A GUCY2C ACAD10 LOC648987 FGGY PPM1B KCNH2 CACNA1A MGAT4A BIVM USP30 AMN1 SEZ6L2 FN3K TNS3 GARIN5A BCAT2 POLR3F ID2 ELOVL7 CHD6 SLC36A4 ZNF271P
NARS1 SMA4 SNRPB KIF13B MAP1A RXYLT1 FSD1L UCP2 CHRNB2 CTDSP2 RBM20 SLC25A29 ATP8B1 KAT14 MPV17L2 FBRSL1 CCDC154 GLIPR1L1 ULK1 LYG2 HOOK1 MORN1 TNFRSF25 MTG1 NEURL1
OGDH SMARCC2 ZSCAN30 CENPBD1P DYRK1B SCARA3 KIAA0232 ZER1 CTBP2 PRECSIT CELF6 LZIC TMEM41B B3GAT3 COQ8A MTHFSD MIR570HG FBXO21 PAN2 NRSN2-AS1 BMAL1 POLR3E INPPL1 GNS TMEM222
PCMTD2 MAP2K6 SLC43A1 MCF2L2 WDR7 SLC26A5 MPPE1 RETREG2 IFT56 INSRR GPRASP3 CPEB3 TMEM44-AS1 RALGAPA2 EPB41 CHN2 SLC4A11 MBD6 DOLPP1 TMEM185A DCLRE1A STMP1 XPO6 ACAA2 STOML1
ZDHHC17 FAM24B-CUZD1 BUB3 GET1 WDR13 KLHL27 HSPA2 HDAC6 NUDC TSR2 CDK10 BAZ2A ZKSCAN1 SCARB2 SIRT3 KATNIP FNIP2 CERS4 ZNF252P SUSD6 ACTR6 C1orf50 SQLE ABHD13 NSDHL
TPSG1 PAXBP1-AS1 TP53BP2 GPATCH1 CANX PPP6R1 TTLL7 NAXE SERPINI1 CEL RINL TM2D3 MRPS26 RMND5B PTENP1 ABHD16A LOC399815 ETNK1 TSPAN33 ERBB3 AGPAT3 B3GALT6 SUGP2 ITPA ADGRG1
CPLX1 CFAP70 ZDHHC23 MED8 ERO1B GPATCH3 NARS2 WSB1 ICMT-DT DNALI1 SPTB PLEKHB1 SLC10A3 GLUL SYP NDUFV3 SHTN1 TMEM59 MBD1 DHFR2 KIDINS220 SETD1B ERCC4 GRN LARGE2
CD27-AS1 TMEM116 SAMD4B GATD3 C8orf82 BCAM LOC100506538 TMED6 NXPE3 HGD MYO18A MYO15A PCBP2 ABCD1 C12orf75 BRD2 CDKAL1 YPEL3 SPATA25 UGDH EDRF1 GPR157 SMCO4 CALCOCO1 ABRAXAS2
FAM161A PFN2 ATF2 SLC35H1 CEP164 PPP2R2D PIK3R2 FRK CGNL1 PLEKHG5 PELI3 BAIAP3 SRP14-DT KDM4A DISP2 METTL27 IKBKG GAB3 SNHG33 CHID1 PLEKHA1 RAB30-DT CASTOR3P DCTN2 SNTB1
DMXL2 ATP2A2 RNF220 SMAD4 CIAO2A CLCN4 C8G PPP1R3E FAM171B LOC100506282 NDUFA5 CREBZF COX6C GPX2 G6PD SPIN4 NAA40 KHDC1 GNAO1 LOC728613 IFRD1 MAU2 C20orf96 PCLO TMX4
PURB ZNF10 PIK3R1 SIRT2 SOX12 RIC8B RHOU SCAMP5 PPIEL SGF29 FAM199X CTR9 IFI6 NPC1L1 TRAPPC8 WLS PSMA1 MSL3B SLC46A1 CD302 TMED2 FAAP20 TMEM198 SLC38A9 APOOL
FCGRT RAD51D ZSCAN31 BMP8B TUG1 CPTP MARCHF6 FGFR4 SPATA20 OSGIN1 PRADC1 TBC1D13 ATAD3B CBX5 TMEM38A PRSS53 TSPYL2 CLEC16A ECHDC2 C1QTNF3 ZNF3 GBA2 LOC100129361 MTHFR SKOR1
USP20 PIDD1 PNPLA2 BBS4 C2 FBXO9 PIK3C3 TFCP2L1 LOC100505549 GPRASP1 ICMT C10orf88 RABEP2 CCDC186 CCNB3 MIAT DIABLO GSE1 SCMH1 STX1A OCLN USP18 SLC67A1 DOP1B DLGAP4
LOC100507395 COX17 TPRN RSPH4A CNNM3 NSMF ZNF275 ZNF81 FHIP1B GSR ZBTB18 GINS2 LSM4 KANSL1 CAMK2N2 DNASE1L1 DRP2 CENPS-CORT SOAT1 NOC2L ALDH4A1 PLPP5 C11orf71 MAPRE2 RIOK3
MAOA TIMM10B TRIM52 NRG4 YBEY RMI2 SPA17 HMGB3 GCLC ZNF691 PXMP4 PPP1R36 THAP5 ATXN2L WSB2 EML5 LOC100507033 ZDHHC11B FLCN TMEM184A NUDT16L1 SNAI3 CYP1A1 CDH26 PPM1H
LOC440028 EOLA1 SURF1 ARHGAP33 UBA6-DT UNC79 SUCO SLC9D1 FAM87B BORCS8 DEDD2 IPO5P1 CHFR LOC220729 TLE3 MANEAL VPS26B AKR7L DENND2B MUC20 LPGAT1 PCED1A LEMD3 ARFIP2 TBCCD1
RAP1GAP RDH5 SPHK2 SMC1A PGAM2 DNAJC27-AS1 ASB16 GPBP1L1 STX12 KDM7A TMEM14A GRAMD1C KMT2D CLPTM1L ENO4 STAG2 TMEM86A FAM174B TOMM70 SLC25A33 CAPS2 TECPR1 MINDY1 BCAN STX3
PIGT GPT HLA-A VPS4B LAGE3 DSG2 ERP29 CEP72 ZSCAN12P1 LOC100288152 SNX4 MED29 RGL3 AK7 BRPF3 RPA2 SLC67A1-AS MPL GKAP1 IDS ABCA3 NUDT16 REX1BD TMEM175 SNX19
CAPZA2 PIGN DTX3 SUDS3 MON2 ZNF688 TMEM62 CORO7 TRAPPC9 NECAB3 PLXNA3 MCM8 DCAF7 CENPS RPL17-C18orf32 TMEM263 LMTK2 TALDO1 COBLL1 NAA60 KLHL24 DLL3 GANAB LOC100507437 STK16
RPLP0P2 CGN SPTBN4 RBBP9 CRNKL1 GRTP1 PSD ZNF227 DCUN1D2 CLYBL TMEM144 THOC2 ZNF611 ACOT8 SIPA1L3 LMBRD2 BATF2 ZNF19 ACAT1 MVK CD27 MPC1 ABHD4 RAB11FIP1 VPS37C
RIBC1 PFKFB2 GFOD3P USP47 CPSF7 SLC29A4 HNF1A PGAP1 ZBTB48 LOH12CR2 BRF2 RNF170 LOC100507250 LOC100653061 WDR25 TMEM266 SFXN4 SLC2A13 ST14 B3GNT5 C8orf33 ATG9A NPL COQ5 KIF21A
SMYD3 RAB3IP LOC730101 ATG4D LCOR MYLK4 HCFC1 ZNF91 CEP104 CFAP43 RBM38 FOXP4 NEURL1B GPR155 ZNF821 RASA4CP LAMP1 C2CD5 TRIM72 FTL RAB5B JUND METTL25B HNRNPH2 NRN1L
HECTD4 FGF7P3 MED25 PDIA3P1 PPM1E ZNF468 GDAP1 TMTC4 EOLA1-DT TPI1P2 CIB2 VPS26C ARFGEF3 BNIP3 HILPDA SARM1 DHRS7 CYP2D6 TMOD2 LINC00957 ARF3 TMEM150C ELAPOR1 SUV39H1 TTC39A
KMT5C GLYCTK GOLM1 GBA1 RICTOR FASTKD5 ZNF133 RUNDC3A SLC5A4 GPAT4 NAPG IFIH1 CPLANE2 ANKRD12 BBS10 ALG3 TSHZ1 SYN1 IRF7 PPFIBP2 HCFC2 FMO5 UAP1L1 RAPGEF1 PRUNE1
HCP5 NOP56 POMT1 SPATA17 RASD1 TCF12 SELENOP PDZK1 INPP5J NR2C1 ABLIM2 PLLP DLGAP3 ZBED5 GOSR1 PER3 ETS2 NAXD TMEM181 COMTD1 ALPK3 ALDH1B1 CCDC24 RAB33B TSNARE1
MBP ANKRD49 ABCA17P ZBTB39 RETREG1 HINT2 AKR7A3 CORO7-PAM16 TIGD3 DNAJC28 FBXL15 KHNYN REPIN1 NAALAD2 TMEM52 NEB KLHL26 FPGT LOC100129046 MTMR7 LOC100506302 RNF44 ESRP2 ZC2HC1C CAND1
FAM47E KBTBD3 VMA21 TMEM141 ZFPM1 BCL7B LINC00674 MROH1 ABCC6 SARAF DDX23 POR LYSMD4 SPRN PPP4R4 CACUL1 VPS29 TRAPPC10 ZNF772 DNAJC6 SCAMP1-AS1 LRRC37B LOC100652972 CCDC28B TEX2
ZDHHC13 FOXRED1 RAP2A PTPDC1 IKZF5 PARP6 ANKRD53 ZBTB40 SPPL2B CFAP61 ZNF548 ZNF320 DENND4C CAMK2D UBE2G2 RELCH ANAPC5 HCN3 RPL36A-HNRNPH2 KLHDC9 PGS1 TMBIM6 SLC37A3 BDH1 ARHGEF12
RENBP MYO7A TFEB CRY2 PDE4C DYRK2 CEP295 CYSRT1 SGK2 ZNF221 GABARAPL1 MSMP FBXW5 PEX1 ICA1L ISG15 ASS1 EIF3A SP4 TRIM24 ARRDC4 CD82 ZNF550 APTR LETMD1
PDXP ATP13A1 SMIM20 FBXL9P CRADD CCNP DZANK1 DUSP8 MAPK8IP2 AZIN1 SNORA56 TMEM9B SLC2A12 SENP1 CBX6 DCXR SDCBP2 EIF4G2 RAB40B NDUFB9 RNF32-DT AKR1C3 ATPAF1 NAPA BSN
ZNF740 SPRYD4 ZC3HAV1L NINL PMF1 ATP6V1B1 USP27X RNF214 COX14 ARRDC2 SNAI1 LARP4 NNAT LFNG PHF2 GET4 VPS35L MARCHF7 SVIP CDIPT RPSA2 RTBDN ATP5MG PNPLA8 GULP1
IST1 SLC66A1 ATP6V1C1 CRLS1 SCPEP1 RPS6KC1 GUSBP2 COX6A1 CCDC152 PMM1 RDH11 HAUS7 MEGF11 GSTA4 CADPS2 SLC35A2 TMEM201 DDHD2 FASTKD4 PIP4K2C PEX16 VWA5A TRUB1 MAPK8IP1 SRCIN1
NUDCD3 SLC26A11 PRIM1 ARK2N SPSB2 ARHGAP39 USP31 LOC100133315 NFX1 C6orf136 LOC100506023 KCNMB3 SLIT1 GRIPAP1 ADGRV1 SBF2-AS1 TMCC1 WDR5B ARNT ERMAP EIF2B1 RAB3D RPL10 ACP5 EPOR
RO60 ZNF223 C9orf78 RTCA-AS1 NEAT1 DOK3 GOLGA8B LINC01530 TENT5A EXO5 BRI3BP BET1L POLR2J4 LINC00339 ADSS1 ZNF28 GOLGA8A HECTD3 ABHD12 QPRT PRPF40B HPX DIP2A LOC283887 SHLD1
GUSBP1 LRRC47 TCN2 EFCAB12 RNF157-AS1 PLCXD2 DCAF17 PARD6A LOC100133331 ZNF784 CPE CYP2R1 KDM4A-AS1 MAST3 ANG TXNDC11 FAM76A MADD ADPRS OGFOD2 ZNF507 HSP90B1 ARMCX5-GPRASP2 SLC37A4 BAG1
KNTC1 YPEL2 RAB40C AGO3 PLA2G6 LSM14B CDKN2C VAPB GPR107 PODXL2 PLPP6 TOB2P1 PCNA P2RX6 TAS1R3 PLD3 MATN2 RNFT2 GARRE1 PHOSPHO2-KLHL23 FAAP100 ZNF512B TRMT6 LOC100288778 STARD10
TCHP TM9SF2 C9orf72 COPZ1 KIF26B AKAP9 REC8 GMPR OSBP PREPL ZHX1 OTUD6B-AS1 LINC01816 TSPAN12 CCDC159 ZNF516 PRKCZ GBA1LP PRR15L WEE1 SMG5 PRRG2 SMIM26 HYOU1 MARF1
ENSA LOC100506730 ATP5MC3 LINC00174 LOC100294145 ZNF252P-AS1 GNG4 GDF15 ZBED5-AS1 CYB5A MEAF6 ARF5 STK32C MSH5 SERPINF1 PABPC1L VWA1 ARMH1 RSAD1 EPCIP-AS1 MACF1 BCR KIZ CALM3 GOLGA2P5
KDM7A-DT LOC100147773 KLC1 LOC100506985 NGRN ZNF407 RPRD1A MSH5-SAPCD1 MLLT11 NDUFS6 EI24 SMC5-DT SLC35E3 NAPB TP53I13 CCDC30 ZNF710 SLC9B2 NECAP1 PIGS RNF157 POT1 CYP51A1 SMPDL3A MAPK1
NAIF1 SFXN5 AARS1 MTFR1L SLC8A2 ADCY4 TMEM121B ARHGAP1 SNHG7 LOC100288069 FARP2 LOC100291105 TMEM145 CNST GNAI1 FAM219A HEXA ADNP2 GTF3C5 CEP85 GRIN1 FAM184A MIR4687 GSK3B SBK1
STAG3 BMF SYNJ2BP-COX16 XKR8 NABP2 ETFRF1 MTCL3 C14orf93 ZNF7 NNT JADE3 FCSK ABCC2 TYW1B LOC100132287 SRPK3 MKRN1 DAZAP2 HES6 TNFRSF13C KIF3B LOC100510710 CHD7 PCGF5 S100A5
ASB16-AS1 KLHL3 TP53INP1 RGP1 SCRIB SACK1E TNFRSF11A STPG3-AS1 MAPK13 FAR1 NUP98 ATP5F1A NDUFB11 C6orf89 PMF1-BGLAP ASRGL1 DNAJC22 PEX5 TBC1D15 TMEM140 HIPK3 B3GALT4 KCNH4 NEURL2 ZNF154
LOC100379224 PUS3 BSCL2 CYP3A5 TGFB3 PDK2 GIGYF2 DDIT3 LOC100270804 TDRD3 LOC100128288 UBQLN2 UBE2D4 KLHL23 SCOC FECH IFT80 GOLGA7 CYP4V2 LOC646762 TM7SF3 NDUFA13 ZCCHC2 AGGF1 LOC554249
CAMSAP3 HCG27 TRIM9 CCDC40 FBXO10 ZFAND2B EYA3 SECISBP2 HSD17B8 RC3H2 SCG5 PATL2 NKX3-1 KRT10-AS1 MACROD2 ROBO1 AP4M1 FBXW2 DPY19L1P1 CHRM4 LEPR ARHGAP32 TXNL4A ALG6 ACVR1
CTSF TIMELESS RPP25 PSMG1 C1orf159 SLC25A12

Low expression (144):
SNX17, SLC4A1AP, PPM1G, UBXN2A, GTF3C2, MAP4, OST4, SF3B6, GPN1, EIF2B4, GTF3C2-AS1, LOC401052, SEC13, VOPP1, TAMM41, GDI2, TMSB10, RAD18, RHOA, YME1L1, NRBP1, TMEM214, AGBL5, C2orf42, RPL15,
PDCD6IP, OXSR1, MKRN2, CHCHD1, PSMD6, NUDT5, ZXDB, MASTL, CDC123, MRPS9, PRPF18, SRR, TMEM43, EMC3-AS1, STAM, CCDC174, THEM6, SUPT7L, PPP2R3B, QRICH1, PEX13, ARPC4-TTLL3, IMPDH2, TWF2, RAF1,
CUL2, BRK1, ATG7, TMA7, BABAM2-AS1, LMF1, MRPL19, SEPHS1, METTL6, AMMECR1L, KIF5B, HYAL3, MTMR14, BNIP2, MRPL33, ATXN7, THG1L, UBA3, FBH1, NIFK, SLC5A6, HSPA14, CAD, LARS2, EIF4A1,
ATRAID, SACM1L, ETF1, ARF4, UPF2, CDC37, TRIM65, UBP1, PTPN4, PPP3CB, LOC100507507, PTRHD1, GTPBP4, SHQ1, SNORA7A, RPP38-DT, ITPRIP, RPP14, CLASP2, ASCC1, RPP38, RPL32, PP2D1, ZDHHC3, IFRD2,
CCT4, STEEP1, SEPTIN6, MTPAP, SNORA13, SLC30A3, GNL3, NKRF, DCAF1, CCDC51, SMYD5, NUP210L, ARHGAP42, LSMEM2, BCAP29, LOC644936, NDEL1, DUSP11, ATP6V1E2, POC1A, RPL14, CAPZA1, OXNAD1, RAB5A, SLC25A26,
ATRIP, EXOSC7, ARIH2, LSM3, BABAM2, OAF, PNO1, RUMY2, RPL29, MAML2, TNFAIP8, HBS1L, DDX18, CCDC12, SETD5, SS18L2, MAP2K2, THOC7, PUM2
